GO term: molecular condensate scaffold activity
Species: Candidozyma auris
Database: Gene Ontology annotations
Description: Binding and bringing together two or more macromolecules in contact, permitting those molecules to organize as a molecular condensate.
Identifier: GO:0140693
Synonyms: phase separation nucleation activity; phase separation nucleator activity
Parent terms: is a protein-macromolecule adaptor activity
Aspect: molecular function
Evidence codes: IEA electronic annotation

Genes annotated directly (1):
- B9J08_004612: enables, IEA
